Structure: um1
Species: Caenorhabditis elegans
Database: WormBase anatomy annotations
Description: Uterine muscle 1
Identifier: WBbt:0004878
Parent terms: is a uterine muscle, type 1

Genes expressed here (1):
- unc-53 (Adapter protein unc-53;Calponin-homology (CH) domain-containing protein): WBPaper00005353
